SLAM family member 7 SLAMF7 (CS1)
Therapeutic Target Database, successful target

Gene: SLAMF7
Synonyms: UNQ576/PRO1138; SLAM family member 7; Protein 19A; Novel Ly9; Membrane protein FOAP-12; CRACC; CD319; CD2-like receptor-activating cytotoxic cells; CD2 subset 1
Class: Immunoglobulin
Function: SLAM receptors triggered by homo- or heterotypic cell-cell interactions are modulating the activation and differentiation of a wide variety of immune cells and thus are involved in the regulation and interconnection of both innate and adaptive immune response. Activities are controlled by presence or absence of small cytoplasmic adapter proteins, SH2D1A/SAP and/or SH2D1B/EAT-2. Isoform 1 mediates NK cell activation through a SH2D1A-independent extracellular signal-regulated ERK-mediated pathway. Positively regulates NK cell functions by a mechanism dependent on phosphorylated SH2D1B. Downstream signaling implicates PLCG1, PLCG2 and PI3K. In addition to heterotypic NK cells-target cells interactions also homotypic interactions between NK cells may contribute to activation. However, in the absence of SH2D1B, inhibits NK cell function. Acts also inhibitory in T-cells. May play a role in lymphocyte adhesion. In LPS-activated monocytes negatively regulates production of proinflammatory cytokines. Self-ligand receptor of the signaling lymphocytic activation molecule (SLAM) family.

Drugs by highest clinical status
Approved: Elotuzumab
Phase 2: PVX-410 (modulator)
Phase 1: CS1-CAR T Therapy (car-t-cell-therapy); ABBV-838 (inhibitor); MB-104; UCARTCS1; BCMA-CS1 cCAR
